Dmel\CG1602 (uncharacterized protein)
Drosophila melanogaster, TFLink, small- and large-scale evidence

Targets (13):
Sox102F Stt3A CG8142 bves ph-d ng1 Ucp4A CG5757 RpS3A eIF6 gb gw ph-d-RB
